Organism: Homo sapiens
Source: ChEA3 tissue library, osteoblast
Content: genes co-expressed with the factor in samples of this tissue

Co-expressed genes (300):
RAE1 MGME1 CDC25C HDAC3 WRAP53 RFC5 CCT4 PCNA BUB3 NOP56 HPRT1 POC1A CCNB1 ECHS1 TMSB10 REEP2 HMMR DHFR BIRC5 CCNB2 CADM4 SLC25A10 RAD51AP1 LGALS1 UBE2C
IDH3B TRAIP ASF1B FSD1 HROB EXOSC2 FN3KRP RBPMS2 CSTF3 AURKA MAD2L1 TYMS RANBP1 SPINT1 GINS3 RFC2 SNRPB DRG1 MARCHF3 GINS2 MRPL17 POLR2C BTF3 WDR54 MRM3
TTK RFC3 POLR2D CDC20 MYO5C DSN1 RMI2 RNASEH2A DNTTIP1 OTUB1 TK1 ETV4 RAN UTP18 AURKB CKS1B LIN9 DHRS13 RPS6KA1 ARRB2 RRM2 RPS7 LSM4 HERC5 JPT1
PSMB7 RPA2 KNSTRN RTF2 SAP30BP RPSA NDC80 PPIA SAAL1 HNRNPC GEMIN7 UBE2S GLO1 CPSF3 TRIP13 MRPS18B ZWINT ECI2 DCTN3 C1QBP GINS4 TMEM106C MSH2 CAPG DCTPP1
AK2 RACGAP1 CTNNBL1 CHCHD2 KIF22 ABI3 CKAP2L PHB1 NIF3L1 RUVBL2 PARL CDT1 PIM2 UCP2 CSNK2B PMF1 CLGN PARPBP SNU13 SRSF3 SF3A3 DTYMK RNF5 UCK1 MACROH2A1
DMBT1 PIH1D1 PPP2CA PDRG1 LSM2 RPL35 PRIM1 PARP2 POLE2 ATP5MC3 LCE1B TFAM C1QL4 COPS3 PHF19 EMID1 RPS6 PA2G4 STOML2 TSFM PPIL1 SLC25A5 PSMC5 PHB2 PTMA
CWF19L1 STMN1 MRPL10 SUPT4H1 MPP4 NOSIP MRPL58 PSME1 TIMM23 SACK1D PSMA6 DIABLO NCAPH2 PRPF38A OASL ERH SNRNP25 ATP5MC2 TIMCC GAPDH FBL PAFAH1B3 CDK5RAP1 PDLIM4 SUV39H2
VRK1 MRPL2 PPM1G NEK2 RAD51 TACO1 RPS3A POLA2 TUBB4B RPS10 H2AZ1 NDUFS3 PSMB6 ERAL1 MTFP1 COX5A ATP5MC1 HELLS MRPL28 UBD AIF1L DRD2 CCT7 HMGN2 PSMC3
CCHCR1 POC5 HMCES RPL14 CCT2 EME1 POLE3 MRPS2 PPIE MRPL38 DHRS11 CENPK RBM38 OLA1 FAM241B RPL19 PAICS TUFM TEDC2 POLR1C EIF6 MRPL12 TOMM22 DEPDC1 SLC38A3
ATP5F1C ELP5 MED31 RNF25 TPI1 PSMA1 VDAC3 TSEN34 SLC37A4 PRDX3 CUEDC2 PRDX2 GTF3C5 CFAP20 NELFE DERA CIDEA TECR EXOSC5 BORA PSMB2 GPN1 TIMM50 GSTO1 CEP72
NHP2 DNAJC8 ISG15 STOX1 RPL18 RPL35A KCTD17 GSS UBL7 CSTF1 LAS1L RPS3 RBBP7 NELFCD NIP7 PRMT5 ORC3 NUDC RPL7A XRCC6 GLRX3 MAP3K9 PSMB3 CYB5B RPL5
MRPS34 CHEK2 DYNC2I2 SGO1 MRPL11 POLR3G C19orf48P DAP3 CIB2 NME1 RHEBL1 NGDN ECT2 GPSM3 NUBP2 PTGES3 PSMD13 FIRRM ACTL6A COMMD4 ILF2 CDCA5 ARL6IP6 EEF1B2 BUB1

Transcription factor: DPF3 (double PHD fingers 3)
